Organism: Mus musculus
Source: Gene Ontology annotations
Aspect: biological process
Evidence codes: IBA biological aspect of ancestor; IC inferred by curator; IDA direct assay; IEA electronic annotation; IGI genetic interaction; IMP mutant phenotype; ISA sequence alignment; ISO sequence orthology; ISS sequence or structural similarity; TAS traceable author statement

Genes annotated directly (88):
- Abcb11 (ATP-binding cassette, sub-family B member 11): involved in, ISS; ISO; IEA
- Akt1 (Akt serine/threonine kinase 1): acts upstream of or within, IDA PMID:12145204
- Arel1 (apoptosis resistant E3 ubiquitin protein ligase 1): involved in, IMP PMID:31578312; IEA; ISO
- Arrdc4 (arrestin domain containing 4): involved in, IMP PMID:27462458
- Asb9 (ankyrin repeat and SOCS box-containing 9): acts upstream of or within, ISO | involved in, IBA; IEA
- Aurkaip1 (aurora kinase A interacting protein 1): involved in, ISS
- Birc6 (baculoviral IAP repeat-containing 6): acts upstream of or within, IC PMID:9628897 | involved in, IEA
- Btrc (beta-transducin repeat containing protein): acts upstream of or within, IDA (has input Btg4) PMID:32558204 | involved in, IEA; ISO
- Cbl (Cbl proto-oncogene): involved in, IDA (part of ubiquitin-dependent protein catabolic process) PMID:23457600; ISS; IEA; ISO; 1 more
- Cbll1 (Cbl proto-oncogene like 1): involved in, IEA; IBA
- Ccnb1ip1 (cyclin B1 interacting protein 1): involved in, TAS PMID:24390283; IEA
- Cuedc2 (CUE domain containing 2): acts upstream of or within, IMP (has input Gpx1) PMID:27286733
- Cul3 (cullin 3): involved in, IMP PMID:25250572; ISS; IBA; IEA; 1 more
- Cul5 (cullin 5): acts upstream of or within, IGI with Socs7 (has input Dab1) PMID:24210661 | involved in, IBA; IEA
- D7Ertd443e (DNA segment, Chr 7, ERATO Doi 443, expressed): involved in, IDA PMID:24240685
- Dcaf15 (DDB1 and CUL4 associated factor 15): involved in, IEA; IBA
- Ddb1 (damage specific DNA binding protein 1): involved in, IMP PMID:26431207; ISS; IEA; ISO
- Ercc6 (excision repair cross-complementing rodent repair deficiency, complementation group 6): acts upstream of or within, ISO
- Ercc8 (excision repaiross-complementing rodent repair deficiency, complementation group 8): acts upstream of or within, ISO | involved in, IEA; ISO
- Fancf (Fanconi anemia, complementation group F): acts upstream of or within, IMP (occurs in fibroblast) PMID:21915857
- Fbxl21 (F-box and leucine-rich repeat protein 21): involved in, IDA PMID:23452855; IDA PMID:23452856; IEA
- Fbxl3 (F-box and leucine-rich repeat protein 3): involved in, IDA PMID:23452855; IDA PMID:23452856; IMP PMID:26776516; IEA
- Fbxl7 (F-box and leucine-rich repeat protein 7): involved in, IDA PMID:22306998; IEA
- Fbxo2 (F-box protein 2): involved in, IDA PMID:12140560; IEA
- Fbxo25 (F-box protein 25): involved in, IDA PMID:16714087; IBA; IEA
- Fbxo30 (F-box protein 30): acts upstream of or within, IMP (has input Kif11) PMID:27117404 | involved in, IEA
- Fbxo45 (F-box protein 45): involved in, IDA PMID:19996097; IEA; ISO
- Fbxw5 (F-box and WD-40 domain protein 5): involved in, IDA PMID:23314863; IEA; ISO
- Fbxw7 (F-box and WD-40 domain protein 7): acts upstream of or within, ISO PMID:12354302 | involved in, ISS; IEA; ISO
- Fbxw8 (F-box and WD-40 domain protein 8): involved in, IDA PMID:29153991; ISS; IBA; IEA; 1 more
- Fem1b (fem 1 homolog b): acts upstream of or within, IDA PMID:21723927 | involved in, IEA
- Frey1 (Frey regulator of sperm-oocyte fusion 1): acts upstream of or within, IMP PMID:36787362
- Gm11690 (predicted gene 11690): acts upstream of or within, IMP PMID:34435359
- Herc4 (hect domain and RLD 4): involved in, TAS PMID:17967448; IBA; IEA
- Herc6 (hect domain and RLD 6): acts upstream of or within, ISO | involved in, IBA
- Ift80 (intraflagellar transport 80): acts upstream of or within, IMP PMID:35733270
- Kcmf1 (potassium channel modulatory factor 1): acts upstream of or within, ISO | involved in, IEA
- Kctd10 (potassium channel tetramerisation domain containing 10): involved in, ISS; IBA; IEA
- Keap1 (kelch-like ECH-associated protein 1): involved in, IDA PMID:15282312; IDA PMID:15367669; ISS; IEA; 1 more
- Klhl18 (kelch-like 18): involved in, IDA PMID:31696965; IEA; ISO
- Klhl2 (kelch-like 2, Mayven): involved in, IDA PMID:21549840; IEA
- Lonrf2 (LON peptidase N-terminal domain and ring finger 2): acts upstream of or within, ISA PMID:37474791
- Lztr1 (leucine-zipper-like transcriptional regulator, 1): involved in, IMP PMID:30442762; IEA; ISO
- Marchf8 (membrane associated ring-CH-type finger 8): involved in, IDA PMID:16785530; IEA
- Mdm2 (MDM2 proto-oncogene): involved in, ISS; ISO; IEA
- Megf8 (multiple EGF-like-domains 8): acts upstream of or within, IDA PMID:32966817; IMP PMID:32966817
- Mgrn1 (mahogunin, ring finger 1): acts upstream of or within, IDA PMID:32966817 | involved in, IEA
- Mib1 (MIB E3 ubiquitin protein ligase 1): involved in, IEA; IBA
- Mib2 (mindbomb E3 ubiquitin protein ligase 2): acts upstream of or within, IDA PMID:15824097 | involved in, IDA (has input Dll3) PMID:34635817; IEA; IBA
- Ndp (Norrie disease (pseudoglioma) (human)): acts upstream of or within, IMP PMID:28675177
- Nedd4 (neural precursor cell expressed, developmentally down-regulated 4): acts upstream of or within, IDA PMID:9182527; ISO PMID:26280536 | involved in, IEA; ISO
- Neurl3 (neuralized E3 ubiquitin protein ligase 3): acts upstream of or within, IGI with Ube2e1 PMID:15936721 | involved in, IEA
- Neurod2 (neurogenic differentiation 2): involved in, IDA PMID:19900895
- Os9 (amplified in osteosarcoma): involved in, ISS; ISO
- Pdzrn3 (PDZ domain containing RING finger 3): involved in, IDA PMID:17576800; IBA; IEA
- Ppara (peroxisome proliferator activated receptor alpha): acts upstream of or within, IDA PMID:27738106
- Rbx1 (ring-box 1): acts upstream of or within, ISS PMID:10213691 | involved in, IDA PMID:12140560; ISS; IBA; IEA; 1 more
- Rlim (ring finger protein, LIM domain interacting): involved in, IDA PMID:11882901; IBA; IEA; ISO
- Rnf157 (ring finger protein 157): involved in, ISS; ISO
- Rnf212b (ring finger protein 212B): involved in, IDA PMID:38865271; IEA
- Rnf220 (ring finger protein 220): involved in, IDA PMID:20170641; IBA; IEA
- Rnf25 (ring finger protein 25): involved in, IDA PMID:18757723; IEA
- Rnf26rt (ring finger protein 26, retrotransposed): involved in, IBA; ISO
- Rnf31 (ring finger protein 31): involved in, IMP PMID:20614026; IEA
- Rnf5 (ring finger protein 5): acts upstream of or within, IDA PMID:23093945 | involved in, IEA
- Smurf1 (SMAD specific E3 ubiquitin protein ligase 1): acts upstream of or within, IMP PMID:15820682 | involved in, IEA
- Socs7 (suppressor of cytokine signaling 7): acts upstream of or within, IDA PMID:16127460; IGI with Cul5 (has input Dab1) PMID:24210661 | involved in, IEA
- Spsb2 (splA/ryanodine receptor domain and SOCS box containing 2): involved in, IDA PMID:20603330; IEA; ISO
- Stub1 (STIP1 homology and U-Box containing protein 1): involved in, TAS PMID:16307917; IDA (part of ubiquitin-dependent protein catabolic process) PMID:27273569; IEA; ISO
- Traf3ip2 (TRAF3 interacting protein 2): involved in, IMP PMID:23042150
- Traf6 (TNF receptor-associated factor 6): acts upstream of or within, IGI with Gbp4 PMID:22095711; IDA PMID:23042151 | involved in, IEA
- Traip (TRAF-interacting protein): involved in, IDA PMID:17544371; IBA; IEA; ISO
- Trim24 (tripartite motif-containing 24): involved in, IDA PMID:19556538; IEA; ISO
- Trim3 (tripartite motif-containing 3): involved in, IDA PMID:24393003
- Trim32 (tripartite motif-containing 32): acts upstream of or within, IDA PMID:16243356 | involved in, IDA PMID:19269368; IEA; ISO
- Trim47 (tripartite motif-containing 47): involved in, IMP PMID:29291351; IEA; ISO
- Uba6 (ubiquitin-like modifier activating enzyme 6): involved in, IMP PMID:17889673; IBA; IEA; ISO
- Ubd (ubiquitin D): involved in, IMP PMID:11445583; IMP PMID:17889673; IBA; IEA; 1 more
- Ube2a (ubiquitin-conjugating enzyme E2A): acts upstream of or within, IDA PMID:25023518 | involved in, IEA
- Ube2e1 (ubiquitin-conjugating enzyme E2E 1): acts upstream of or within, IGI with Neurl3 PMID:15936721 | involved in, IEA; ISO
- Ube2l3 (ubiquitin-conjugating enzyme E2L 3): involved in, ISS; IEA
- Ube3a (ubiquitin protein ligase E3A): acts upstream of or within, IDA PMID:9182527 | involved in, IEA
- Ube4b: acts upstream of or within, IDA PMID:15466860 | involved in, IEA
- Uhrf2 (ubiquitin-like, containing PHD and RING finger domains 2): involved in, IBA; IEA; ISO; ISS PMID:14741369
- Wwp1 (WW domain containing E3 ubiquitin protein ligase 1): acts upstream of or within, TAS PMID:10903445 | involved in, IDA PMID:19561640; IEA
- Wwp2 (WW domain containing E3 ubiquitin protein ligase 2): acts upstream of or within, ISO PMID:26280536 | involved in, IDA PMID:15047715; IDA (has input Pou5f1) PMID:15047715; IEA; ISO
- Wwtr1 (WW domain containing transcription regulator 1): acts upstream of or within, IDA PMID:17636028 | involved in, IMP PMID:21474562
- Zzef1 (zinc finger, ZZ-type with EF hand domain 1): acts upstream of or within, IMP (occurs in hippocampus; has input Ptpn4) PMID:33158444

Genes annotated directly: involved in, IEA (273):
Ambra1 Amfr Anapc1 Anapc10 Anapc13 Anapc15 Anapc2 Anapc4 Anapc5 Ankib1 Appbp2 Armc5 Asb10 Asb13 Asb14 Asb15 Asb16 Asb17 Asb18 Asb3 Asb4 Asb6 Asb7 Asb8 Bard1
Btbd1 Btbd35f1 Cblb Cdc20 Cdc26 Cdca3 Chfr Cish Cnot4 Cop1 Dcaf1 Dcaf10 Dcaf11 Dcaf12 Dcaf13 Dcaf17 Dcaf5 Dcaf6 Dcaf7 Dcaf8 Dcaf8l Dcst1 Dda1 Ddb2 Dnah12
Dtl Dtx1 Dtx2 Dtx3 Dtx3l Dtx4 Dzip3 E4f1 Elob Fancl Fbxl12 Fbxl22 Fbxo10 Fbxo11 Fbxo3 Fbxo31 Fbxo33 Fbxo38 Fbxo43 Fbxo46 Fbxo5 Fbxo6 Fbxw15 Fem1a Fem1al
Fem1c Fzr1 G2e3 Hdac6 Hectd1 Hectd2 Hectd3 Hecw1 Hecw2 Hltf Huwe1 Ipp Irf2bpl Jade2 Kbtbd13 Kbtbd2 Kctd11 Kctd21 Kctd6 Kctd9 Klhdc1 Klhdc10 Klhdc2 Klhdc3 Klhl10
Klhl12 Klhl15 Klhl17 Klhl22 Klhl28 Klhl36 Klhl42 Lnx1 Lrr1 Lrrc41 Lrsam1 Ltn1 Marchf1 Marchf11 Marchf4 Marchf5 Marchf7 Marchf9 Mid2 Neurl1a Neurl1b Neurl2 Nhlrc1 Nosip Nsmce2
Peli1 Peli2 Peli3 Pex10 Pex12 Pex2 Phf7 Ppil2 Ppp1r11 Prpf19 Rab40b Rab40c Rad18 Rbbp6 Rbck1 Rc3h1 Rc3h2 Rffl Ring1 Rnf10 Rnf112 Rnf114 Rnf115 Rnf121 Rnf123
Rnf125 Rnf126 Rnf128 Rnf13 Rnf130 Rnf133 Rnf14 Rnf144a Rnf144b Rnf146 Rnf149 Rnf152 Rnf166 Rnf167 Rnf169 Rnf170 Rnf180 Rnf181 Rnf185 Rnf186 Rnf187 Rnf19a Rnf19b Rnf2 Rnf20
Rnf216 Rnf217 Rnf40 Rnf41 Rnf8 Rnft1 Sh3rf1 Sh3rf2 Sh3rf3 Sharpin Shprh Siah1a Siah1b Siah2 Skp2 Smurf2 Socs1 Socs2 Socs3 Socs4 Socs5 Socs6 Spop Spopl Spsb3
Tmem129 Traf2 Trim13 Trim17 Trim2 Trim25 Trim27 Trim31 Trim34a Trim34b Trim35 Trim37 Trim38 Trim39 Trim41 Trim56 Trim58 Trim59 Trim6 Trim62 Trim63 Trim65 Trim68 Trim69 Trim7
Trim71 Trim72 Trim8 Trim9 Triml1 Trip12 Ttc3 Tulp4 Uba7 Ube2d1 Ube2d2b Ube2e2 Ube2e3 Ube2g1 Ube2g2 Ube2h Ube2j1 Ube2j2 Ube2k Ube2l6 Ube2n Ube2o Ube2q1 Ube2q2 Ube2ql1
Ube2r2 Ube2s Ube2t Ube2w Ube2z Ube3b Ube3c Ube3d Ube4a Ubox5 Ubr4 Ubr7 Unkl Usp9y Wdr24 Wdsub1 Wdtc1 Wsb1 Wsb2 Zfp91 Znrf1 Znrf2 Znrf4

Genes annotated directly: involved in, ISS; IEA; ISO (56):
- Ankrd9 (ankyrin repeat domain 9)
- Arrdc1 (arrestin domain containing 1)
- Birc7 (baculoviral IAP repeat-containing 7)
- Ccnf (cyclin F)
- Crbn (cereblon)
- Cul7 (cullin 7)
- Cul9 (cullin 9)
- Eloc (elongin C)
- Enc1 (ectodermal-neural cortex 1)
- Fbh1 (F-box DNA helicase 1)
- Fbxl15 (F-box and leucine-rich repeat protein 15)
- Fbxl17 (F-box and leucine-rich repeat protein 17)
- Fbxl2 (F-box and leucine-rich repeat protein 2)
- Fbxl5 (F-box and leucine-rich repeat protein 5)
- Fbxo7 (F-box protein 7)
- Fbxo9 (F-box protein 9)
- Gan (giant axonal neuropathy)
- Hace1 (HECT domain and ankyrin repeat containing, E3 ubiquitin protein ligase 1)
- Itch (itchy, E3 ubiquitin protein ligase)
- Klhl13 (kelch-like 13)
- Klhl20 (kelch-like 20)
- Klhl24 (kelch-like 24)
- Klhl25 (kelch-like 25)
- Klhl3 (kelch-like 3)
- Klhl8 (kelch-like 8)
- Klhl9 (kelch-like 9)
- Marchf6 (membrane associated ring-CH-type finger 6)
- Mycbp2 (MYC binding protein 2, E3 ubiquitin protein ligase)
- Nedd4l (neural precursor cell expressed, developmentally down-regulated gene 4-like)
- Nfe2l2 (nuclear factor, erythroid derived 2, like 2)
- Nub1 (negative regulator of ubiquitin-like proteins 1)
- Pcmtd1 (protein-L-isoaspartate (D-aspartate) O-methyltransferase domain containing 1)
- Pink1 (PTEN induced putative kinase 1)
- Pja2 (praja ring finger ubiquitin ligase 2)
- Prkn (parkin RBR E3 ubiquitin protein ligase)
- Rack1 (receptor for activated C kinase 1)
- Rnf135 (ring finger protein 135)
- Rnf138 (ring finger protein 138)
- Rnf139 (ring finger protein 139)
- Rnf213 (ring finger protein 213)
- Rnf34 (ring finger protein 34)
- Rnf43 (ring finger protein 43)
- Sirt1 (sirtuin 1)
- Spsb1 (splA/ryanodine receptor domain and SOCS box containing 1)
- Spsb4 (splA/ryanodine receptor domain and SOCS box containing 4)
- Traf7 (TNF receptor-associated factor 7)
- Trim21 (tripartite motif-containing 21)
- Trim23 (tripartite motif-containing 23)
- Trim28 (tripartite motif-containing 28)
- Trim33 (tripartite motif-containing 33)
- Trpc4ap (transient receptor potential cation channel, subfamily C, member 4 associated protein)
- Ubac1 (ubiquitin associated domain containing 1)
- Uvssa (UV stimulated scaffold protein A)
- Vcp (valosin containing protein)
- Znrf3 (zinc and ring finger 3)
- Zswim8 (zinc finger SWIM-type containing 8)

Genes annotated directly: involved in, IBA (14):
Rnf208, Rnf225, Ubc, Rps27a, Cand2, Rpgr, Eipr1, Ubb, Rnf44, Rnf7l, Rnf223, Fau, Rnf227, Uba52

Genes annotated directly: involved in, IEA; ISO (28):
- Arrb1 (arrestin, beta 1)
- Arrb2 (arrestin, beta 2)
- Asb1 (ankyrin repeat and SOCS box-containing 1)
- Asb12 (ankyrin repeat and SOCS box-containing 12)
- Asb2 (ankyrin repeat and SOCS box-containing 2)
- Atg3 (autophagy related 3)
- Brca1 (breast cancer 1, early onset)
- Cblc (Cbl proto-oncogene c)
- Cdc34 (cell division cycle 34)
- Fbxo4 (F-box protein 4)
- Fbxw11 (F-box and WD-40 domain protein 11)
- Klhl41 (kelch-like 41)
- Med8 (mediator complex subunit 8)
- Mylip (myosin regulatory light chain interacting protein)
- Rhobtb2 (Rho-related BTB domain containing 2)
- Rnf111 (ring finger protein 111)
- Rnf4 (ring finger protein 4)
- Sde2 (SDE2 telomere maintenance homolog (S. pombe))
- Skp1 (S-phase kinase-associated protein 1)
- Syvn1 (synovial apoptosis inhibitor 1, synoviolin)
- Trim11 (tripartite motif-containing 11)
- Ube2b (ubiquitin-conjugating enzyme E2B)
- Ube2c (ubiquitin-conjugating enzyme E2C)
- Ube2d2a (ubiquitin-conjugating enzyme E2D 2A)
- Ube2d3 (ubiquitin-conjugating enzyme E2D 3)
- Ubr5 (ubiquitin protein ligase E3 component n-recognin 5)
- Vhl (von Hippel-Lindau tumor suppressor)
- Vps18 (VPS18 CORVET/HOPS core subunit)

Genes annotated directly: involved in, IBA; IEA (19):
Asb5, Cdc16, Cdc23, Cdc27, Cul2, Marchf3, Mkrn1, Mkrn2, Mkrn3, Msl2, Rnf183, Rnf6, Rnf7, Uba1, Uba1y, Ubr1, Ubr2, Ubr3, Uhrf1

Genes annotated directly: involved in, IEA; ISS; IBA; ISO (4):
- Anapc16 (anaphase promoting complex subunit 16)
- Herc2 (HECT and RLD domain containing E3 ubiquitin protein ligase 2)
- Pcnp (PEST proteolytic signal containing nuclear protein)
- Rnf103 (ring finger protein 103)

Genes annotated directly: involved in, ISS; IBA; IEA; ISO (11):
Fbxo32, Rnf26, Asb11, Rchy1, Anapc7, Rnf182, Kctd13, Cand1, Marchf2, Zfp598, Tnfaip1

Genes annotated directly: involved in, ISO; IEA (10):
- Med12 (mediator complex subunit 12)
- Med31 (mediator complex subunit 31)
- Med10 (mediator complex subunit 10)
- Med1 (mediator complex subunit 1)
- Med30 (mediator complex subunit 30)
- Med7 (mediator complex subunit 7)
- Cdk8 (cyclin dependent kinase 8)
- Med21 (mediator complex subunit 21)
- Med11 (mediator complex subunit 11)
- Med17 (mediator complex subunit 17)

Genes annotated directly: involved in, IEA; ISS; ISO (8):
Arih1 Arih2 Klhl21 Klhl7 Mul1 Rfwd3 Rnf168 Vcpip1

Genes annotated directly: involved in, ISO (13):
- Ccnc (cyclin C)
- Trim52 (tripartite motif-containing 52)
- Med24 (mediator complex subunit 24)
- Med6 (mediator complex subunit 6)
- Rnf113a1 (ring finger protein 113A1)
- Plk1 (polo like kinase 1)
- Rnf113a2 (ring finger protein 113A2)
- Med27 (mediator complex subunit 27)
- Cdc34b (cell division cycle 34B)
- Med20 (mediator complex subunit 20)
- Med23 (mediator complex subunit 23)
- Med18 (mediator complex subunit 18)
- Vps11 (VPS11, CORVET/HOPS core subunit)

Genes annotated directly: involved in, IBA; IEA; ISO (7):
- Cul1 (cullin 1)
- Cul4b (cullin 4B)
- Cul4a (cullin 4A)
- Anapc11 (anaphase promoting complex subunit 11)
- Brap (BRCA1 associated protein)
- Rnf38 (ring finger protein 38)
- Det1 (DET1 partner of COP1 E3 ubiquitin ligase)

Shown not to apply (1):
- Nedd8 (neural precursor cell expressed, developmentally down-regulated gene 8): involved in, IBA

Further genes annotated to more specific terms (102):
- Bfar (bifunctional apoptosis regulator)
- Tdpoz8 (TD and POZ domain containing 8)
- Usp10 (ubiquitin specific peptidase 10)
- Foxo4 (forkhead box O4)
- Sqstm1 (sequestosome 1)
- Sesn2 (sestrin 2)
- Kbtbd6 (kelch repeat and BTB (POZ) domain containing 6)
- Nqo1 (NAD(P)H dehydrogenase, quinone 1)
- Kbtbd7 (kelch repeat and BTB (POZ) domain containing 7)
- Chek2 (checkpoint kinase 2)
- Ikbkb (inhibitor of kappaB kinase beta)
- Nagk (N-acetylglucosamine kinase)
- Nfx1 (nuclear transcription factor, X-box binding 1)
- Nlrp4c (NLR family, pyrin domain containing 4C)
- Pex5 (peroxisomal biogenesis factor 5)
- Tdpoz3 (TD and POZ domain containing 3)
- Fbxo24 (F-box protein 24)
- Birc2 (baculoviral IAP repeat-containing 2)
- Zswim2 (zinc finger SWIM-type containing 2)
- Ctnnb1 (catenin beta 1)
- Obi1 (ORC ubiquitin ligase 1)
- Rnf141 (ring finger protein 141)
- Nhlrc3 (NHL repeat containing 3)
- Wdr77 (WD repeat domain 77)
- Gcn1 (GCN1 activator of EIF2AK4)
- Nod2 (nucleotide-binding oligomerization domain containing 2)
- Trim12c (tripartite motif-containing 12C)
- Dusp22 (dual specificity phosphatase 22)
- Spopfm2 (speckle-type BTB/POZ protein family member 2)
- Ube2v2 (ubiquitin-conjugating enzyme E2 variant 2)
- Ubl7 (ubiquitin-like 7 (bone marrow stromal cell-derived))
- Tdpoz1 (TD and POZ domain containing 1)
- Ywhag (tyrosine 3-monooxygenase/tryptophan 5-monooxygenase activation protein, gamma polypeptide)
- Bcl2 (B cell leukemia/lymphoma 2)
- Rnf122 (ring finger protein 122)
- Trim45 (tripartite motif-containing 45)
- Ube2dnl2 (ubiquitin-conjugating enzyme E2D N-terminal like 2)
- Topors (topoisomerase I binding, arginine/serine-rich)
- Usp25 (ubiquitin specific peptidase 25)
- Nlrp4f (NLR family, pyrin domain containing 4F)
- Tarbp2 (TARBP2, RISC loading complex RNA binding subunit)
- Cdkn2a (cyclin dependent kinase inhibitor 2A)
- Nt5c2 (5'-nucleotidase, cytosolic II)
- Ripk2 (receptor (TNFRSF)-interacting serine-threonine kinase 2)
- Ube2u (ubiquitin-conjugating enzyme E2U (putative))
- Nfe2l1 (nuclear factor, erythroid derived 2,-like 1)
- Ascc3 (activating signal cointegrator 1 complex subunit 3)
- Tdpoz2 (TD and POZ domain containing 2)
- Tnfaip3 (tumor necrosis factor, alpha-induced protein 3)
- Spopfm3 (speckle-type BTB/POZ protein family member 3)
- Tdpoz5 (TD and POZ domain containing 5)
- Ube2dnl1 (ubiquitin-conjugating enzyme E2D N-terminal like 1)
- Usp38 (ubiquitin specific peptidase 38)
- Trim55 (tripartite motif-containing 55)
- Pnkp (polynucleotide kinase 3'- phosphatase)
- Nlrp4a (NLR family, pyrin domain containing 4A)
- Fbxo28 (F-box protein 28)
- Tnks (tankyrase, TRF1-interacting ankyrin-related ADP-ribose polymerase)
- Rnf11 (ring finger protein 11)
- Magel2 (MAGE family member L2)
- Tax1bp1 (Tax1 (human T cell leukemia virus type I) binding protein 1)
- Rnf39 (ring finger protein 39)
- Ywhae (tyrosine 3-monooxygenase/tryptophan 5-monooxygenase activation protein, epsilon polypeptide)
- Xiap (X-linked inhibitor of apoptosis)
- Prkaa1 (protein kinase, AMP-activated, alpha 1 catalytic subunit)
- Trim30a (tripartite motif-containing 30A)
- Atm (ataxia telangiectasia mutated)
- Rag1 (recombination activating 1)
- Trim30d (tripartite motif-containing 30D)
- Trim10 (tripartite motif-containing 10)
- Trim30c (tripartite motif-containing 30C)
- Ark2c (arkadia (RNF111) C-terminal like ring finger ubiquitin ligase 2C)
- Stambpl1 (STAM binding protein like 1)
- Tnks2 (tankyrase, TRF1-interacting ankyrin-related ADP-ribose polymerase 2)
- Map3k1 (mitogen-activated protein kinase kinase kinase 1)
- Tdpoz4 (TD and POZ domain containing 4)
- Trim26 (tripartite motif-containing 26)
- Setd2 (SET domain containing 2)
- Sash1 (SAM and SH3 domain containing 1)
- Aktip (AKT interacting protein)
- Rmnd5a (required for meiotic nuclear division 5 homolog A)
- Cbfb (core binding factor beta)
- Trim5 (tripartite motif-containing 5)
- Trim36 (tripartite motif-containing 36)
- Axin1 (axin 1)
- Prkaa2 (protein kinase, AMP-activated, alpha 2 catalytic subunit)
- Irf2bp1 (interferon regulatory factor 2 binding protein 1)
- Rusc1 (RUN and SH3 domain containing 1)
- Castor1 (cytosolic arginine sensor for mTORC1 subunit 1)
- Tab2 (TGF-beta activated kinase 1/MAP3K7 binding protein 2)
- Mdc1 (mediator of DNA damage checkpoint 1)
- Trim60 (tripartite motif-containing 60)
- Zdhhc5 (zinc finger, DHHC domain containing 5)
- Ube2v1 (ubiquitin-conjugating enzyme E2 variant 1)
- Ate1 (arginyltransferase 1)
- Zc4h2 (zinc finger, C4H2 domain containing)
- H2ax (H2A.X variant histone)
- Kbtbd8 (kelch repeat and BTB (POZ) domain containing 8)
- Otud4 (OTU domain containing 4)
- Fbxo22 (F-box protein 22)
- Nlrp4e (NLR family, pyrin domain containing 4E)
- Nlrp4b (NLR family, pyrin domain containing 4B)

GO term: protein ubiquitination
The process in which one or more ubiquitin groups are added to a protein.
Identifier: GO:0016567
Synonyms: protein ubiquitinylation; protein ubiquitylation
Parent terms: is a protein modification by small protein conjugation
Child terms with annotated genes: protein polyubiquitination (301); protein monoubiquitination (55); actin ubiquitination (1); protein autoubiquitination (73)
